# Bothnian type palmoplantar keratoderma

Organism: Homo sapiens
Source: Rat Genome Database disease ontology annotations
Evidence codes: EXP inferred from experiment; IAGP association of genotype and phenotype

A nonepidermolytic palmoplantar keratoderma characterized by a diffuse nonepidermolytic form of palmoplantar keratoderma where the affected areas take on a white, spongy appearance upon exposure to water that has material basis in heterozygous mutation in the AQP5 gene on chromosome 12q13.12.

Genes annotated directly (1):
- AQP5 (aquaporin 5): EXP from CTD; IAGP from ClinVar; IAGP from OMIM; 2 more

Identifier: DOID:0111707
Synonyms: Diffuse Palmoplantar Keratoderma, Bothnian Type; PPKB
Parent terms: is a nonepidermolytic palmoplantar keratoderma; is a autosomal dominant disease; is a Diffuse Palmoplantar Keratoderma
